histone deacetylase binding (GO:0042826)
Caenorhabditis elegans, WormEnrichr library GO Molecular Function AutoRIF Predicted zscore

Set type: genes predicted for the term from their co-expression with genes already linked to it

Genes (200):
adr-1, afd-1, ags-3, ain-2, alg-2, arrd-4, atf-6, atg-2, attf-4, bath-9, baz-2, bet-1, bet-2, C05D9.7, C05E11.3, C06A6.2, C06B8.7, C07D10.5, C16H3.3, C17E4.20, C17H11.6, C33D9.5, C34F6.9, C35E7.5, C39B5.2,
C52B9.8, cam-1, cbp-1, cdc-14, cdc-25.2, cdh-4, cec-8, ced-11, ceh-20, ceh-58, ceh-86, cfz-2, chd-3, chd-7, chdp-1, cht-1, citk-1, cls-3, cnt-2, coh-1, cst-1, daf-1, daf-19, daf-3, dct-1,
ddr-2, din-1, dip-2, dlg-1, dpy-21, dpy-22, dpy-27, dsh-1, ebax-1, EEED8.15, efn-4, egl-27, elks-1, elt-6, epc-1, epg-7, eya-1, F09C8.2, F13C5.2, F14B4.1, F20C5.6, F26F12.3, F33E2.5, F33G12.6, F44F1.6,
F46H5.4, F48F7.6, F52G3.1, F53B3.5, F57A8.1, F57G12.1, F59C12.3, faxc-1, fbxc-40, fbxc-51, flcn-1, fox-1, gei-4, gei-8, gldi-4, grdn-1, hmg-1.2, hmp-1, hmr-1, hpk-1, hst-3.2, igcm-3, inx-3, jmjd-3.1, K01A2.3,
K04B12.2, K09F5.6, K10C3.4, kal-1, kin-32, ksr-1, ldb-1, let-19, let-418, let-526, lgl-1, lin-12, lin-59, lin-66, lit-1, lrk-1, lron-11, lrp-2, lsy-12, lsy-2, mab-20, madd-2, magi-1, mec-8, mig-10,
mig-15, mig-38, miz-1, myrf-2, ncam-1, ncx-3, nhl-3, nhr-46, nlr-1, nono-1, nra-3, nrde-3, nsy-1, ogt-1, pbrm-1, peli-1, pha-4, pkn-1, pmk-2, pqn-41, pqn-65, pqn-80, ptp-3, pxd-1, R02D5.1,
rbr-2, rig-1, sax-3, scd-1, sdc-1, sdc-3, sdn-1, set-16, set-19, skr-21, sma-9, smk-1, snx-27, sop-2, sor-1, spat-3, spc-1, sup-37, swan-1, swan-2, swsn-4, swsn-7, syd-2, syg-2, T09B4.5,
T22B7.4, T24B8.3, T26C12.3, tam-1, ten-1, toca-1, tol-1, tsp-17, tsp-21, ubc-3, unc-5, unc-70, unc-73, unc-84, vab-15, vab-3, wnk-1, Y119C1B.10, Y39G10AR.11, Y49A10A.2, Y71A12B.18, zag-1, zfp-1, zfp-3, ZK1053.4
